Organism: Aspergillus nidulans FGSC A4
Source: Gene Ontology annotations
Aspect: cellular component
Evidence codes: IBA biological aspect of ancestor; IEA electronic annotation

Genes annotated directly (1):
- ANIA_04463: part of, IBA; IEA

GO term: clathrin complex
A protein complex that consists of three clathrin heavy chains and three clathrin light chains, organized into a symmetrical three-legged structure called a triskelion. In clathrin-coated vesicles clathrin is the main component of the coat and forms a polymeric mechanical scaffold on the vesicle surface.
Identifier: GO:0071439
Synonyms: clathrin triskelion
Parent terms: is a membrane protein complex; part of clathrin coat
